diacylglycerol O-acyltransferase activity (GO:0004144)
Homo sapiens, miEAA, GO Annotations indirect mature

microRNAs (123):
- hsa-miR-6738-3p
- hsa-miR-30b-5p
- hsa-miR-4474-3p
- hsa-miR-6504-3p
- hsa-miR-122-5p
- hsa-miR-4438
- hsa-miR-4715-3p
- hsa-miR-6805-3p
- hsa-miR-5691
- hsa-miR-573
- hsa-miR-504-3p
- hsa-miR-373-5p
- hsa-miR-3975
- hsa-miR-320e
- hsa-miR-3194-3p
- hsa-miR-3650
- hsa-miR-484
- hsa-miR-4430
- hsa-miR-619-5p
- hsa-miR-30e-5p
- hsa-miR-4795-5p
- hsa-miR-544a
- hsa-miR-30d-5p
- hsa-miR-3689d
- hsa-miR-548t-5p
- hsa-miR-3140-5p
- hsa-miR-143-5p
- hsa-miR-10a-5p
- hsa-miR-449a
- hsa-miR-5698
- hsa-miR-4769-3p
- hsa-miR-4252
- hsa-miR-432-5p
- hsa-miR-2278
- hsa-miR-382-5p
- hsa-miR-3188
- hsa-miR-4511
- hsa-miR-3714
- hsa-miR-10b-5p
- hsa-miR-590-3p
- hsa-miR-500b-3p
- hsa-miR-6849-3p
- hsa-miR-4463
- hsa-miR-548au-3p
- hsa-miR-7108-5p
- hsa-miR-371a-5p
- hsa-miR-485-5p
- hsa-miR-891a-3p
- hsa-miR-3609
- hsa-miR-3616-5p
- hsa-miR-616-5p
- hsa-miR-3686
- hsa-miR-5197-3p
- hsa-miR-4708-3p
- hsa-miR-4423-5p
- hsa-miR-124-3p
- hsa-miR-6843-3p
- hsa-miR-455-5p
- hsa-miR-548ah-5p
- hsa-miR-218-5p
- hsa-miR-3663-5p
- hsa-miR-6884-5p
- hsa-miR-3688-5p
- hsa-miR-4695-3p
- hsa-miR-26b-5p
- hsa-miR-1307-3p
- hsa-miR-6128
- hsa-miR-4638-5p
- hsa-miR-5089-5p
- hsa-miR-6871-3p
- hsa-miR-651-3p
- hsa-miR-744-3p
- hsa-miR-511-3p
- hsa-miR-4468
- hsa-miR-5582-5p
- hsa-miR-2467-5p
- hsa-miR-6501-5p
- hsa-miR-30c-5p
- hsa-miR-873-5p
- hsa-miR-584-3p
- hsa-miR-1227-3p
- hsa-miR-3652
- hsa-miR-6876-5p
- hsa-miR-34a-5p
- hsa-miR-5004-3p
- hsa-miR-6848-3p
- hsa-miR-4775
- hsa-miR-3620-3p
- hsa-miR-6499-3p
- hsa-miR-203a-3p
- hsa-miR-8079
- hsa-miR-4727-5p
- hsa-miR-7151-3p
- hsa-miR-183-5p
- hsa-miR-6817-5p
- hsa-miR-605-3p
- hsa-miR-3065-3p
- hsa-miR-548az-5p
- hsa-miR-34c-5p
- hsa-miR-367-5p
- hsa-miR-6506-5p
- hsa-miR-4660
- hsa-miR-4701-5p
- hsa-miR-548q
- hsa-miR-5001-3p
- hsa-miR-6858-3p
- hsa-miR-125b-5p
- hsa-miR-371b-5p
- hsa-miR-449b-5p
- hsa-miR-372-5p
- hsa-miR-4476
- hsa-miR-4494
- hsa-miR-1267
- hsa-miR-3133
- hsa-miR-4735-5p
- hsa-miR-3135b
- hsa-miR-4666a-5p
- hsa-miR-1245a
- hsa-miR-6814-5p
- hsa-miR-30a-5p
- hsa-miR-6131
- hsa-miR-4316
- hsa-miR-3664-3p
